Transcription factor: ZNF527 (zinc finger protein 527)
Species: Homo sapiens
Database: ChEA3 tissue library, skin
Content: genes co-expressed with the factor in samples of this tissue

Co-expressed genes (300):
ANKS4B, KCNMB1, CNR2, MS4A10, ZNF70, CNDP1, NUGGC, PGBD4, SLC29A4, LRRC74B, STK31, CCNB3P1, PCDHB1, ZNF320, ALG14, ZBTB8B, MIR9-1HG, TRIM72, RHD, XKR4, MOGAT3, CSF2RA, AC083899.1, PDE11A, TFAP4,
SCRG1, AFMID, HIF3A, RP11-15G8.1, RP11-503N18.5, ZNF891, SSTR2, LGI1, AICDA, GDPGP1, MS4A2, LLNLF-187D8.1, SFI1, KB-1980E6.2, ZNF268, TPH1, NPFFR1, C2orf92, TBR1, PEAK3, SUZ12P1, MMACHC, C16orf54, NKAP, ZNF716,
SAG, PPIL6, GPLD1, NIFKP4, SLC5A5, ZNF26, FBXO48, CACNA1D, HNRNPA1P54, SYT12, RSRC1, NEK5, RP11-354K4.1, EFCAB11, TLCD2, ZNF200, AC073065.3, CRPPA, ZBTB25, ZNF506, CD3G, ZNF333, LILRA5, PIGX, RND1,
GPALPP1, CA5A, FFAR2, KLHL33, CYP1A2, TIPE1, PTGES3L, SHOX, RSKR, RP1-34L19.1, PPIAL4G, GPR83, RPLP0P2, ZNF713, ZNF554, ZNF397, KIN, RP5-994D16.11, FAM110D, FUT2, RP11-484L7.1, CACNA1A, ZNF774, ASGR1, RP11-44M6.3,
SLC26A4, SYCP3, RBM22P2, PTGIR, IDO2, USHBP1, SLC9A4, SERAC1, WDR31, CDH7, RP11-44F14.1, ABC7-42418200C9.1, C5AR2, PDE4C, PDZD7, ZNF66, F2RL3, BTBD7P1, MYO3B, ZNG1E, RIPPLY3, ZNF578, MARVELD3, MORN3, HSP90AB7P,
PLEKHD1, RP11-451G4.2, MARVELD2, ZNF556, HCAR1, RP11-307A17.2, RP11-551L14.4, TRIM73, U2AF1L4, SLC3A1, ZNF483, CRB1, TCF23, PLCE1, C10orf67, MTHFD2P1, SLC25A16, H2BC26, MOBP, ZNF414, ZNF844, RP11-111M22.2, KLLN, NIBAN3, HNRNPA1P40,
CHST12, RPS2P45, CDKL1, ZNF383, RP1-296G17.3, FRRS1L, DLX6, AP3B2, ZNF382, RIMS2, ZBTB8A, AP4S1, CTB-134H23.3, OR7D2, ZNF793, PIAS2, RAD51C, HAMP, ERCC4, AMER3, RP11-286N22.8, NCMAP, MGAT4C, FCAR, NOX4,
OPRK1, ZNF969P, RP11-536P16.8, SPIB, RNFT2, RPGRIP1, LRRC37A, RP11-169L17.3, RBM20, TMEM116, KIAA1210, GCM1, NOVA1, CDKL5, C2orf81, SLC35E3, TSLIG3C, KIR3DX1, SIGLEC10, DPP6, ZNF284, ATP1A4, SCIMP, IL12RB1, SPATA21,
MPLKIP, MRPS17P1, ZNF99, RP11-174C7.1, RP11-586D19.1, CTD-2521M24.4, TRIM41, RP5-1000K24.2, MYH7B, RPS6KA5, POU5F1B, PPP5D1P, SLC13A5, ADGRD2, GPR37L1, CTD-2062F14.2, RP11-21I4.4, RP11-617J18.1, MEIOC, ACBD7, USP9YP18, WBP2NL, TSPY14P, REXO1L5P, IGLVIV-53,
AC114755.2, RP11-677O4.5, RP11-1081L13.5, IGHD2OR15-2A, IGHD2OR15-2B, IGKV3OR2-5, LSM1P2, ZNF492, RASGRP3, CH17-184J24.5, GTF2IRD2, RP11-407A16.8, IGHVII-22-1, PAK3, CCDC158, MTND5P22, MEFV, SLC25A48, RP11-213L8.1, KLB, IGHVII-49-1, LA16C-2F2.5, GPR35, BTG4P1, ZNF100,
IGKV3-34, RP11-762J3.1, ABHD18, FER1L5, NENFP3, LLNLF-191E4.2, AL031601.4, H2ACP1, RPS3AP46, BCL2L15, SPIRE2, UBDP1, RAB2B, TSPY23P, AC098784.1, AC007967.2, FAM221A, WI2-2221J1.1, GNG5P5, IGHVIII-47-1, SSX14P, CTB-83J4.3, MRPS16P3, TRAPPC2P8, RP11-317O24.3,
RP4-562D20.2, IGLVI-42, RP11-192I24.1, HAUS8P1, IGLV3-31, RP11-373F14.1, AL133475.1, IGHVIII-67-3, CH17-223I5.10, ELOCP12, ELOCP6, RP11-373F14.2, KRTAP9-10P, RP4-655C5.7, CCDC38, IGHVIII-25-1, RP11-598G2.1, RP11-726G23.8, XXBAC-B33L19.10, REXO1L9P, RP11-413N13.1, PCDHB9, TCEANC, DNAJC19P2, RP11-586K12.5
